Joubert syndrome 4
Homo sapiens, Alliance of Genome Resources disease annotations

A Joubert syndrome that has material basis in deletions of the NPHP1 gene on chromosome 2q13.

Identifier: DOID:0110999
Synonyms: JBTS4; Joubert syndrome with renal defect
Parent terms: is a Joubert syndrome; is a cystic kidney disease; is a retinal degeneration
Evidence codes: IAGP association of genotype and phenotype; IGI genetic interaction

Associated genes (3):
- NPHP4 (nephrocystin 4): implicated, IAGP PMID:15776426
- NPHP1 (nephrocystin 1): implicated, IAGP PMID:17409309; IAGP
- AHI1 (Abelson helper integration site 1): implicated, IGI PMID:17409309
